positive regulation of erythrocyte differentiation (GO:0045648)
Rattus norvegicus, miEAA, GO Annotations indirect mature

microRNAs (10):
- rno-miR-98-5p
- rno-miR-350
- rno-miR-17-5p
- rno-miR-208b-3p
- rno-miR-24-3p
- rno-miR-124-3p
- rno-miR-206-3p
- rno-miR-212-3p
- rno-miR-132-3p
- rno-miR-433-3p
